Organism: Mus musculus
Source: miEAA, miRTarBase mature

microRNAs (2):
- mmu-miR-301b-3p
- mmu-miR-30e-5p

microRNA set: Pigk
